# Burkitt lymphoma

Organism: Mus musculus
Source: miEAA, MNDR mature

microRNAs (1):
- mmu-miR-155-5p
